Organism: Homo sapiens
Source: Rat Genome Database disease ontology annotations
Evidence codes: IAGP association of genotype and phenotype

Genes annotated directly (2):
- TUBA1A (tubulin alpha 1a): IAGP from ClinVar PMID:25741868
- ERCC4 (ERCC excision repair 4, endonuclease catalytic subunit): IAGP from ClinVar PMID:20221251

Disease: gait apraxia
Impaired ambulation not attributed to sensory impairment or motor weakness. FRONTAL LOBE disorders; BASAL GANGLIA DISEASES (e.g., PARKINSONIAN DISORDERS); DEMENTIA, MULTI-INFARCT; ALZHEIMER'S DISEASE; and other conditions may be associated with gait apraxia.
Identifier: DOID:4260
Synonyms: Apraxia of Gait; Bruns' Apraxia of Gait; Bruns' gait apraxias; Bruns Gait Apraxia; Dyspraxia of Gait; Frontal Gait Apraxia
Parent terms: is a apraxia; is a Neurologic Gait Disorders
